Gene set: corrected
Species: Homo sapiens
Database: Harmonizome dataset GeneRIF Biological Term Annotations
Set type: biological term
Association: gene-biological term associations from literature-supported statements describing functions of genes
Measurement: association by literature curation

Genes (65):
PDIA3, HIF1A, ABCA1, PARP1, KCNQ1, SFTPD, FGF23, NR2E1, CYP3A4, MLH1, GMNN, HTR1D, CALCA, APOE, KLK15, CST3, APOA1, BLM, DTNA, GABRA4, VEGFA, CD44, MSR1, UTS2, IL6,
ABCG1, IRX4, DKK3, HLA-DPB1, UGT1A1, CRP, ITGB3, CDH1, KCNJ5, EGFR, SUN1, MTHFR, PVALB, ACE, TNNT2, NPC1, GCK, MICA, CASP3, BIRC5, ABCB1, ITGA2B, FOLR1, CHEK1, IL2,
SETX, ATM, HTR2A, IGF1, SLC6A4, IL1A, CCNO, RFC1, IGFBP3, TNC, CHEK2, IL4, AGTR1, ZAP70, NPPB
